Organism: Homo sapiens
Source: ChEA3 tissue library, muscle
Content: genes co-expressed with the factor in samples of this tissue

Co-expressed genes (300):
MTERF1, PGGT1B, ZNF790, ZFP30, MNAT1, EDRF1, ZNF420, ZBTB35, WDR89, ORC3, KIF27, CEBPZ, ZNF14, ZNF649, HAUS2, CASP8AP2, THAP5, SMIM8, ZNF614, SUGT1, ZNF573, KRIT1, ERCC4, ERCC8, KRR1,
PRPF18, PARG, ZNF510, ZNF461, FOXN2, ZNF518A, TMEM161B, FANCM, KLHL28, TRMT5, POLK, DUSP19, GTF2H2, DHX29, MED6, CDC40, PARGP1, CWF19L2, MCPH1, ZNF615, CWC22, ZNF484, ZNF583, ZNF17, RSBN1L,
NOL10, TSNAX, THUMPD3, FRG1HP, ZNF529, LCORL, ZNF644, ZNF564, USP37, TMEM209, FAM204A, C2orf69, IQCH, ZNF543, RBM41, WRN, ZNF701, ZNF613, SRFBP1, ZNF44, CCDC66, GRPEL2, TBC1D31, PEX1, STX17,
METTL25, ERCC6L2, PDIK1L, MYNN, LYPLAL1, UTP23, MIGA1, ESCO1, ZNF721, TTC21B, TRIP11, CCDC18, NOC3L, SPOPL, ATF2, DHX57, ZNF568, ZNF227, ZNF433, CCDC91, FERRY3, ORC2, UFL1, ZNF441, ZW10,
GTPBP10, DPH6, NEK1, ZNF808, CCDC186, DUXAP9, MRPL19, SEPSECS, NSUN6, CHM, CDKL3, BP-2189O9.2, RBAK, FASTKD2, RRP15, ZNF776, LTN1, RP11-1023L17.1, DCUN1D1, MMAA, SETMAR, BCLAF3, ZNF322, SNX13, UBE2W,
SP4, ZBTB6, CEP295, ATP6AP1L, DNAJC24, PIBF1, TOGARAM1, SWT1, PUS10, RBM48, TYW3, EPC1, LMBRD2, LRRC37A15P, MTPAP, ZMYM4, CREB1, IFT38, ZNF799, GIN1, OSGEPL1, ABRAXAS1, ZCCHC4, CPSF2, CH17-472G23.2,
LINS1, GTF2H2C, CEP97, FBXL13, TAS2R12P, MORC3, ARK2N, ANKRD26, ZNF23, ZNF345, FGFR1OP2, MIER3, TLK2, HAUS3, RB1CC1, RCL1, ZNF283, UBE3D, NUP54, ZNF566, CTD-2026D20.3, HYCC2, ZNF639, ZC3H6, ZRANB1,
CEP44, NKAPP1, TAOK1, MRPL42, CEP57L1, CENPC, ICE2, HAPSTR1, ZNF525, ZNF507, ZBTB11, HELQ, RSRC1, THAP6, LARP4, RPS6KB1, GAN, ZZZ3, KANSL1L, ZNF570, ANKAR, LARP1B, DNAAF4, YIPF6, GPATCH2L,
RXYLT1, ZNF181, CC2D2B, SPAST, UBE3A, ADAM20P1, ZNF548, LRRC77P, DENND6A, APC, ZNF605, LRIF1, LCOR, AP5M1, PRKG1, C14orf39, XIAP, ZNF717, ZNF417, ANGEL2, ZNF736, AC093642.5, PYROXD1, ZFX, WAPL,
ALKBH8, NPAT, RAB11FIP2, AHCTF1, METTL6, ZNF879, ZNF658, PEX13, ZNF148, INIP, B3GALT1, ZNF626, MTREX, UBE2Q2P1, GEMIN2, THAP9, ZNF805, ZNF33A, PPIG, BP-21264C1.1, CRNKL1, RP11-815J4.6, DLEU1, KRT8P46, BMS1,
UBE2Q2P2, PTPN4, UBXN8, ZNF770, TATDN1, TRMT13, ZNF546, CTDSPL2, USP15, ZNF383, ZNF280D, ZNF565, CYP20A1, IBTK, PMS1, ZNF100, ROCK2, PKD2L2, INTS2, MTHFD2L, MTX3, TBCCD1, RP11-507M3.1, ZNF197, CCT6A3P,
ZNF680, ALG10, SLC38A6, NAA15, CRBN, ZNF669, FBXO25, CUL5, LIN7C, ZNF780B, VCPIP1, NVL, KCNJ13, MFN1, BRWD1, CCDC7, SYNJ2BP, PTPRQ, GUSBP1, ZNF594, RBBP5, MOSMO, SMC5, PRIM2, ARMC1

Transcription factor: ZNF569 (zinc finger protein 569)
